Organism: Homo sapiens
Source: ChEA3 tissue library, upper GI
Content: genes co-expressed with the factor in samples of this tissue

Co-expressed genes (300):
APLN, DERL2, RPS20P21, CA4, RP11-934B9.3, RP11-667M19.9, CLEC4GP1, PRND, LEFTY2, KRT17P7, RP11-631M21.7, RPS3AP29, GJA4, PPIG, FBXO10, NPM1P50, GP6, PCDH12, BTNL9, ECSCR, PDCL3P5, PAPOLG, RPL21P32, LIMS3, CROCCP4,
CD93, EGFL7, HOXD8, RPL37P23, TNFSF10, KRT17P5, ZFYVE16, MFNG, KRT17P4, CDH5, ABI3, CHEK2, EXOC3L1, PGF, AC009961.2, EEF1A1P1, C3orf49, TMEM18, NOTCH4, ARCN1, CHRNA1, KDR, CLDN5, RERE, RP11-693N9.2,
CD34, RAMP2, ESAM, IGFBP1, RGS3, WSCD1, WWTR1, RP11-365F18.3, RP11-715I4.1, RP11-411B10.4, GNG11, TDRD9, GPAA1P1, RP3-423B22.5, GPIHBP1, GASK1B, PRR29, LYPD8, ICAM2, FLT4, HLX, PIGZ, TMEM44, CKLF-CMTM1, DLL4,
BTNL2, PDPN, KB-1396H2.2, KCNAB3, FAUP1, FAM89A, ZNF254, RPS7P4, NOSTRIN, TPRKB, LDLRAD2, RP11-458F8.3, DPH7, PIK3R6, ECE1, AC091633.2, FBLN5, IGFBP3, GIMAP4, VIM, NAGA, RPS6P25, RP11-864N7.2, NTAQ1, C5orf15,
SH3GL1P3, MED30, CEP295, RPS20P14, BEX3, DIPK2B, TSPAN2, SUPT3H, EGFL8, CLEC1A, ARHGEF33, ERICH1, SNX25, ZNF534, ZNF235, PTPN7, ETFBKMT, MYCT1, RPL10, FZD8, RBM17, FOXF1, COG5, LCAT, LY6H,
MTCYBP12, EDN1, PCDHB7, SLC22A20P, INTS4, FRG1DP, LOXL3, GPR88, ZNF610, ADCY4, AC098614.1, OXNAD1, RNF5, TFG, FTH1P5, FRG1EP, RPL37P15, ARHGAP29, RP11-433A19.2, RANP4, SREK1, RP11-123M21.2, RP11-40C6.2, RPL21P39, HOXA4,
PRR5, CCS, LDB2, CFAP53P1, ROBO3, ENDOV, TIMM8BP2, UBE2D3P1, MAU2, RP11-507K12.1, RPL7AP28, CWF19L2, TRIM9, GEMIN8, UCKL1, CALHM1, NPIPB7, RP11-436J20.1, SEMA3G, C1orf54, VSIR, MRPL2, FHL2, POLI, RP11-680H20.1,
RALBP1, MTF2, ZNF394, RP11-312A15.3, C1QTNF3, MRPL52, PMP22, RPS6KA2, RPSAP29, METTL25, RPL7AP71, GTF2IP11, OLFML3, RPL17P50, DHFR2, RP11-477G18.2, RP11-874G11.1, GPC3, FABP5P11, OR7E5P, ZNF239, ADAT2, ARIH2OS, NDUFAF1, RP13-15M17.1,
SDHAP3, CCDC59, BTF3L4P2, PRR13P5, MFAP4, CTD-2349B8.1, RP11-79E3.1, RP11-177C12.4, RP11-158N24.1, RPL26P34, RPL18AP2, CYP4F62P, WNT9B, RP11-463D19.2, EIF4E2, RP11-445N18.3, CTD-2410N18.1, SIKE1, UBE2E3, KCNT2, RP11-798K23.5, KARS1P1, DNAJC15, TIMP3, NAPEPLD,
RPLP1P11, ATP5MC2P3, CISH, IGF2BP2, NTMT1, CTHRC1, RPS19P1, CRYZL1, TMEM218, RP11-925D8.1, RBMS2, TCIM, RPL7P38, CDC20P1, KLHL20, DDA1, HSPA12B, GSTA9P, CYYR1, ARSI, RNF216, CTD-3214H19.12, RPL9P2, RPS11P7, SLC25A29,
PCDHGB6, LDHBP2, CHRD, XXBAC-B476C20.10, MTND1P22, RPL32, CDC40, FKBP7, RPL35AP15, GIMAP8, ADSS1, FOXS1, H3-5, GCK, CNIH3, CYP7B1, RP11-40H20.5, AP000580.1, ELN, ADAMTS13, CTD-2161E19.1, TOMM6, PDE4B, KCNE1, ASMT,
LMBR1L, INTS2, MRPL18, TMEM185A, SSR2, GNPTG, MAPK7, MRPS9, GABBR1, HNRNPCP2, BCL2L12, RP11-1099M24.8, MMP2, RMP64, GNPAT, ZNF260, PCDHB3, RPS28, CASKIN2, RPS23P1, TGFB3, ZNF225, HNRNPA3P3, PABPC1P1, LCN15

Transcription factor: ERG (ETS transcription factor ERG)
